Organism: Homo sapiens
Source: Human Phenotype Ontology gene annotations

Genes with this phenotype in their diseases (1):
- MNX1 (motor neuron and pancreas homeobox 1): Currarino syndrome (ORPHA:1552, occasional)

Phenotype: Sigmoid kidney
A type of cross fused renal ectopia where the normal side kidney is present superiorly and the direction of pelvic is medial, the kidney which crosses positioned inferiorly with direction of pelvic toward the lateral side. As kidneys fuse after complete rotation on the vertical axis, both renal pelves lie in correct orientation.
Identifier: HP:0034231
Synonyms: S-shaped kidney; Type B cross fused renal ectopia
Parent terms: is a Crossed fused renal ectopia
